Transcription factor: MBD6 (methyl-CpG binding domain protein 6)
Species: Homo sapiens
Database: ChEA3 tissue library, fibroblast
Content: genes co-expressed with the factor in samples of this tissue

Co-expressed genes (300):
ARHGAP44 MARCHF2 RBM34 DNAJC5B UQCRHL FGD2 CEP112 GGA1 PPP1R13L RBPJL RPL23AP15 BP-21201H5.1 AL049794.1 KMT5AP1 EIF4A1P5 DPEP1 FER1L4 RP11-364B6.2 TXNDC11 NPM1P27 AC011380.8 IDO2 CLDN18 AFG3L1P RP5-859M6.1
ZNF273 AC136289.1 HSPA8P18 FAM220A RP11-804M7.1 HNRNPA3P6 HSP90AA2P CBX3P1 HNRNPA3P14 RP11-84H6.1 HNRNPA1L3 IGHVII-44-3 CAP1P2 NPM1P29 RPL23AP2 PPIAP26 RPL21P108 RP11-32B5.1 RP11-274B21.12 THUMPD1P1 CCT5P1 RPL5P12 RP3-347M6.2 RPS3AP49 HSPA8P9
CHMP4BP1 GFRAL KIAA2012 TP53AIP1 AQP6 EEF1A1P13 HNRNPA1P32 TBXA2R FKRP SH3BP5 RPS4XP6 SLC4A1 LDHAP5 RP1-49C23.1 AC002069.5 VDAC1P5 NPM1P22 AC083873.4 RP11-516A11.1 CNN2P7 SPAAR MPPED2 RPL13P CFL1P3 RP11-312J18.5
SCTR EIF2S3B AP005901.1 MATN4 ELAVL1 NPM1P41 SIDT2 ZNF969P RP5-1100H13.3 RP3-401D24.1 TTL RP11-300D11.3 KRT18P16 SLC35E3 BHMT LETM1P2 DPF1 RP11-112J1.3 EIF4BP5 RP11-7D5.2 RP11-21I4.2 SLX9P1 CBX1P4 NPM1P46 RP11-365H23.1
XRCC6P4 FEM1A AC002310.17 CBX3P5 VDAC1P8 RP11-144L1.8 RP11-153M3.1 PKMP5 DDX27 PKMP1 SKA2P1 GPRC5C ZFP91-CNTF PHB1P7 LDHAP7 ICAM4 RPS3AP52 PLPP2 RP11-325P15.1 CCT5P2 CTBP2P5 EEF1A1P42 SETP21 RPL10L HNRNPA1P47
PSMC1P10 GTPBP3 PGAM1P12 CTD-2054N24.1 RPSAP76 RP11-820K3.2 RP11-330H6.5 ANXA2P2 AHCYP4 NPM1P31 EIF4HP1 RP11-193H5.2 RP11-260N14.1 RP11-574M7.2 CHMP4B RPS6P25 STAG3L5P RPSAP9 H2BC5 CFAP251 ZNF726 ZNF493 PBX2P1 NEDD9 SLC25A33
RP11-671E7.1 RPS4XP22 CTC-281F24.2 CALM2P3 CLASRP ST13P3 CTC-398G3.6 TRIM36 TPM3P8 H2BP2 RP11-110J1.2 TMEM232 HMGB3P9 SLC37A2 SLC25A45 ATF6 CEP72 AC138645.2 ENO1P1 CBX3P9 THRAP3P1 H2BC13 RPL14P3 RP11-598O12.1 RPS2P35
CERS5 HNRNPA1P35 RP11-159H22.1 IBA57 RP11-490H24.5 KRT18P38 RP11-456J20.1 KRT8P44 UPF3AP1 LSM14B RTEL1 RP11-430L17.1 H2BP6 RP11-603J24.7 GABARAPL3 XRCC6P2 ERHP1 AC098817.5 RP1-292B18.1 RP11-510I21.1 NT5C3AP1 UBE2MP1 GRAMD1B OGDH RP11-297L17.6
KIF6 HMGB1P12 RP3-407E4.4 CTB-50L17.10 KRI1 RPL7AP6 EIF4A2P4 PAICSP2 MTND2P12 NUCLEOLINP2 HNRNPA1P50 HNRNPA1P57 RPL6P12 MESTP3 RP11-37J13.1 HMGB1P11 PSG9 ANKS4B SYAP1 FDPSP1 AC073109.2 HNRNPA1P71 RASGRP3 YBX3P1 SYT12
TOP1 RP11-451H23.2 AP000275.65 CCDC9 TEN1 NOP56P3 FDPSP8 RP11-561N12.2 RPL19P20 LAT HADHAP1 SEPTIN7P3 RPL7P21 CTD-2347I17.1 RP11-566F5.2 H1-2 RPSAP75 PNLIPRP1 BNIP3P28 MYO19 RP11-281J9.1 RP11-753B7.2 PHF20 TTC17 C17orf75
EIF3C RP11-325P15.2 OR7E87P H2AC18 AURKB RP11-356M20.2 RPS4XP2 CROCCP5 RP11-453D16.1 PPIAP31 FAM220BP ACTBP11 ANKRD19P CICP19 H3C8 LIG1 GOLGA8UP ZNF849P OR2V2 KLC4 RP11-335F8.2 SINHCAFP2 HNRNPA1P7 KCNE1 RP11-166B2.1
AC025750.7 MIER2 RPL36A-HNRNPH2 NHP2P2 RP11-535M15.2 RP11-889L3.1 H1-4 CTD-2063L20.1 A1BG PGAM1P10 CSF2RA HNRNPA1P22 CYCSP45 CACNG8 RP11-613E4.5 SNRNP70 SETP2 DPPA4 AC092106.2 CTD-2311A18.1 HSPA8P5 RP11-188I24.1 RPL23AP75 GAPDHP60 SUMO2P17
